Organism: Homo sapiens
Source: miEAA, miRTarBase mature

microRNAs (43):
hsa-miR-24-3p hsa-miR-620 hsa-miR-4793-3p hsa-miR-1292-3p hsa-miR-4703-3p hsa-miR-196a-5p hsa-miR-6814-5p hsa-miR-196b-5p hsa-miR-548m hsa-miR-665 hsa-miR-5186 hsa-miR-455-5p hsa-miR-4252 hsa-miR-3180 hsa-miR-4435 hsa-miR-6849-3p hsa-miR-4284 hsa-miR-335-5p hsa-miR-4537 hsa-miR-508-5p hsa-miR-3180-3p hsa-miR-455-3p hsa-miR-6499-3p hsa-miR-1270 hsa-miR-562
hsa-miR-6512-3p hsa-miR-6851-5p hsa-miR-6720-5p hsa-miR-661 hsa-miR-7703 hsa-miR-6816-5p hsa-miR-7977 hsa-miR-4438 hsa-miR-766-3p hsa-miR-3196 hsa-miR-6840-3p hsa-miR-7151-3p hsa-miR-5697 hsa-miR-6880-5p hsa-miR-1227-3p hsa-miR-3689d hsa-miR-6134 hsa-miR-4683

microRNA set: SLC9A7
